GO term: coenzyme A metabolic process
Species: Macaca mulatta
Database: Gene Ontology annotations
Description: The chemical reactions and pathways involving coenzyme A, 3'-phosphoadenosine-(5')diphospho(4')pantatheine, an acyl carrier in many acylation and acyl-transfer reactions in which the intermediate is a thiol ester.
Identifier: GO:0015936
Synonyms: CoA metabolism; coenzyme A metabolism
Parent terms: is a nucleoside phosphate metabolic process; is a sulfur compound metabolic process; is a purine-containing compound metabolic process
Child terms with annotated genes: coenzyme A biosynthetic process (8); coenzyme A catabolic process (3)
Aspect: biological process
Evidence codes: IEA electronic annotation

Genes annotated directly (2):
- ACLY (ATP citrate lyase): involved in, IEA
- CROT (carnitine O-octanoyltransferase): involved in, IEA

Further genes annotated to more specific terms (11):
- ACOT7 (acyl-CoA thioesterase 7)
- COASY (Coenzyme A synthase)
- DCAKD (dephospho-CoA kinase domain containing)
- NUDT7 (nudix hydrolase 7)
- NUDT8 (nudix hydrolase 8)
- PANK1 (pantothenate kinase 1)
- PANK2 (pantothenate kinase 2)
- PANK3 (pantothenate kinase 3)
- PANK4 (pantothenate kinase 4 (inactive))
- PPCS (phosphopantothenoylcysteine synthetase)
- VNN1 (vanin 1)
